Organism: Caenorhabditis elegans
Source: WormBase anatomy annotations

Genes expressed here (10):
- srh-2 (G protein-coupled receptor;Serpentine Receptor, class H): WBPaper00002197
- aqp-8 (Aquaporin-9): WBPaper00041981
- F53H8.3 (Major facilitator superfamily (MFS) profile domain-containing protein): WBPaper00005281
- hcp-3 (Histone H3-like centromeric protein hcp-3): uncertain, WBPaper00005281
- vav-1 (Protein vav;Protein vav-1): WBPaper00026850
- nhr-79 (Nuclear hormone receptor family member nhr-79;Nuclear receptor domain-containing protein): WBPaper00005281
- rpl-5 (Large ribosomal subunit protein uL18): WBPaper00005281
- mir-240 (ncRNA): WBPaper00041724
- elt-2 (Transcription factor elt-2): WBPaper00003129
- mir-786 (ncRNA): WBPaper00041724

Structure: int9R
Intestinal cell
Identifier: WBbt:0004342
Parent terms: is a intestinal cell; is a embryonic cell
